# NFIC (nuclear factor I C)

Organism: Homo sapiens
Source: ChEA3 tissue library, innate immunity
Content: genes co-expressed with the factor in samples of this tissue

Co-expressed genes (300):
KMT2D ZBTB7A FOXP4 RP11-274B21.2 SF3A2 RNF44 MBD6 NBEAL1 PRR12 SAMD10 MAP2K7 AC009065.1 CTD-2369P2.12 FBRSL1 RAD23A RP11-384K6.6 MTATP6P1 TBC1D10B ERF ATXN2L LLNLR-304A6.2 SETD1A PHF12 PTPN23 GS1-184P14.2
MAZ MT-ND1 RP11-1259L22.2 ISL2 RP11-291L22.9 ADGB UBALD1 BRD4 ELANE MROH6 SNAPC4 SF3B4 ANO7 RPL28 PRRT4 FAM157A TAF10 MYC KRTAP4-16 AC004057.1 RP11-206L10.2 PRTN3 CEBPZOS RPS26P6 GTF2IP13
POLR2J3 SETD1B NTNG2 SRCAP PROSER3 XRCC3 RP11-802O23.4 OLIG1 WASH7P GSK3A SPDYE5 SPDYE16 MPZ DGKZ SERTAD4BP OR7E94P OLIG2 CICP16 PRR14 ZNF865 PPAN-P2RY11 SRM MT-ND2 SUMO2P14 BANF1
PABPN1 RREB1 FBXO46 KMT2B FBRS CIC MT-CO2 MGRN1 SRPRA PVRIG2P DDX11 DOK3 WDR90 FOSL1P1 RP11-259G18.2 KNOP1P4 NPRL3 CRTC2 DUXAP9 CNOT3 GTF2IP12 MPV17L SPDYE22P BICRA LY6G5B
POM121 MTND2P28 ZBTB7B WAS AL589743.1 TGFB1 NACC1 LA16C-431H6.6 PITX1 CARD8 HNRNPA1P68 ANKRD13D ZYX EPX SH3BP1 TMC8 GRK2 MARK2 SNRPA GTF2IP20 SH3BP2 SMIM43 HCFC1 LRCH4 GIGYF1
CEBPE MOSPD3 CSNK2B PER2 RP3-521E19.3 MEN1 DAZAP1 BRPF1 MS4A3 OPA3 RFX1 KLF3P1 DEFA1 D2HGDH AC141586.5 GATAD2A MT-ATP6 FIZ1 AL365181.1 MT-ND3 ARHGDIA MTND6P4 SPDYE6 OGG1 INO80E
SYVN1 MPO U2AF2 DTX2P1 MBD1 ATF6B RWDD4P2 METTL26 RP11-392E22.9 MEF2D KCTD13 ZMIZ2 CEL PPRC1 PAM16 RAC2 MAP4K2 RAB40C INO80B ZNF384 HGH1 PMS2P10 DBF4B LRP3 RP11-96J15.1
MCTP2 RPL32P3 IMPA2 HNRNPA1P76 TRERF1 GRK6 PMS2P3 PTX4 ERCC1 FCF1P7 CPSF1 TRIB1 RP3-405J10.2 ARHGEF1 ORM2 PPP1R35 C2CD2L SLC25A10 MED12 RPL27 JSRP1 RP11-267N12.2 JMJD8 WDR62 SAMD4B
UBE2V1 KIAA1328 CTA-246H3.11 PRAM1 AC021876.4 LRP5L RDH13 PPP6R1 ATP6V0C ZNF692 TSNARE1 SEC16A CMTM1 NSUN4 TTI1 RAB11B ANKRD18A MRPL4 ZNF580 ORC6 NPIPB5 NPIPB11 OR7E38P CPSF7 PTPN7
RP11-395L14.13 CAPN15 FGFRL1 MZF1 PRRC2A CCDC163 GARS1 LSM12 NCF4 SP2 SPI1 SYMPK AZU1 OR7E128P MT-CYB SPEN STAG3L3 RBMS2P1 LYL1 REXO1 ARID1A MYPOP B3GNT8 PDP2 GP6
SPDYE3 RP11-759F5.1 RAVER1 NCOR2 MBD2 PDLIM7 ALG3 RASAL3 NDOR1 ATP5MF PPP1CA INSR P4HB TAF6 SUPT6H CHERP AC083855.5 EP400P1 C21orf58 RPS17 RP1-85D24.3 POM121C E2F4 KCNJ15 MRPL2
MTCO1P28 MID1IP1 CC2D1A HIVEP3 CDH24 RP11-379K17.9 DHX34 USP36 RP11-1007J8.1 FAM229A UBE2I DENND1C TCOF1 MT-CO3 ARAP3 LENG8 THAP4 RPP14 SH3GL1 BAHCC1 NUP214 UGT2B15 SRP72 SH2B1 EP400
